# Ketorolac tromethamine

Organism: Homo sapiens
Source: DSigDB
Evidence: PubChem bioassay activity

Targets (1):
- HTT (huntingtin): Potency 3.9811 uM
